Influenza A virus (A/Memphis/1/1971(H3N2)): curated Gene Ontology annotations
Source: UniProt-GOA
Evidence codes: ISS sequence or structural similarity

host cell cytoplasm (cellular component, GO:0030430)
- PA (Protein PA-X): located in, ISS

host cell nucleus (cellular component, GO:0042025)
- PA: located in, ISS
